GO term: positive regulation of macrophage cytokine production
Species: Mus musculus
Database: Gene Ontology annotations
Description: Any process that increases the rate, frequency or extent of macrophage cytokine production. Macrophage cytokine production is the appearance of a chemokine due to biosynthesis or secretion following a cellular stimulus, resulting in an increase in its intracellular or extracellular levels.
Identifier: GO:0060907
Parent terms: is a regulation of macrophage cytokine production; is a positive regulation of myeloid leukocyte cytokine production involved in immune response
Regulates: positively regulates macrophage cytokine production
Aspect: biological process
Evidence codes: IBA biological aspect of ancestor; IDA direct assay; IEA electronic annotation; IMP mutant phenotype; ISO sequence orthology

Genes annotated directly (11):
- Cd36 (CD36 molecule): acts upstream of or within, IMP (positively regulates macrophage cytokine production) PMID:16061696
- Cd74 (CD74 antigen (invariant polypeptide of major histocompatibility complex, class II antigen-associated)): involved in, IDA PMID:19413900; IBA
- Laptm5 (lysosomal-associated protein transmembrane 5): involved in, IMP (happens during toll-like receptor 4 signaling pathway; occurs in macrophage) PMID:22733818
- Plcg2 (phospholipase C, gamma 2): acts upstream of, IMP (has input Tnf; part of macrophage activation involved in immune response; has input Il10; part of macrophage activation involved in immune response; has input Il6) PMID:22041900
- Rtn4 (reticulon 4): involved in, IMP PMID:19805174
- Sema7a (sema domain, immunoglobulin domain (Ig), and GPI membrane anchor, (semaphorin) 7A): involved in, IDA PMID:17377534
- Sirt1 (sirtuin 1): involved in, IMP PMID:22315447
- Spon2 (spondin 2, extracellular matrix protein): acts upstream of or within, IDA (positively regulates interleukin-6 production) PMID:14691481; IDA (positively regulates tumor necrosis factor production) PMID:14691481; IMP (positively regulates interleukin-6 production) PMID:14691481; IMP (positively regulates tumor necrosis factor production) PMID:14691481
- Tlr2 (toll-like receptor 2): acts upstream of or within, IMP (positively regulates macrophage cytokine production) PMID:10549626
- Tlr4 (toll-like receptor 4): acts upstream of or within, IMP (positively regulates macrophage cytokine production) PMID:10549626
- Wnt5a (WNT family member 5A): involved in, IEA; ISO
